r9 part of gigantocellular reticular area
Mus musculus, Enrichr library Allen Brain Atlas

Set type: genes expressed above or below the brain average in a brain structure
Resource: http://www.brain-map.org/

Up-regulated or higher (301):
Cop1, Trappc1, Sack1h, Selenov, Rasgrp3, Lcmt2, Mrpl46, Atp1b4, Rtkn, Abcb11, Calcb, Gabra6, Adamts16, Hoxd4, Pde4b, Nfe2l2, Mdk, Ppp1r3a, Tmf1, Ube2g2, Gjd2, Runx1, Loxl3, Cspp1, Smtnl2,
C2ORF42, Creb3l1, Elf4, Adam19, Lgr5, Slc26a5, Wee2, Prss38, Abca4, Gpsm3, Sgpp1, CCL3L3, Ppp2r1b, Pou4f3, Fut4, Btbd1, Ift54, Hmgcs2, Gdf15, Nipal4, Hdac9, H1f8, Kcng1, Kat8, Map4k5,
Sdr16c5, Gpr26, Pla2g6, Fktn, Iqck, Cdkn2b, Patl2, Tshb, Nrcam, St8sia4, SLCO6A1, Trip13, Fam124b, Myb, Zfp750, Exog, Dnajb7, Pnma5, Taf13, Pcyt1a, Mtf2, Reep5, Adamtsl2, Entrep1, Dram2,
Scnn1g, Tigd4, Bpnt2, C10ORF2, Pla2g4a, Xcl1, Gpr82, Lmo2, Ldlr, Aif1, Mcm3, Fgf13, Rabep2, Bex3, Gtf2b, Catsperb, Prdm9, C8ORF37, Tssc4, Klhl15, Ndufaf1, Nsmce1, Kank1, Pla2g10, Sncg,
Angptl1, Lsm14b, Tex28, Sfrp4, Atp11a, ZNF408, Etv3, Zc3h6, Itga3, Ptpn18, Baz2b, Igsf3, Ubqlnl, Sgk2, Slc25a25, Tent5d, Setbp1, Slc35b2, Mr1, Pou4f1, Slc22a13, Snx22, Ano2, Dpysl4, Srd5a3,
Agpat3, Crh, Spmap2, Grin3b, Nfkbie, Mpzl2, Pcsk4, Avl9, Dmwd, Krt32, Mki67, Lrrc8a, Elmod3, Plk1, Asb2, Upk1b, Pou2f1, Nlrp2, Slc16a10, Gbe1, Parvb, Kcnj12, Npc1l1, Hlx, Itgb1bp1,
Stc1, Il20ra, Osgin1, Pam16, G6pdx, Gemin5, Galnt12, Gjb5, Tmem114, Trpv1, Zfp786, Slc38a9, Alx1, Znrd2, Palb2, Med8, Rims4, Lap3, Nfam1, Ryr3, Or52d1, Cpa5, Mdc1, Cradd, Gabrg1,
Tph2, Krtcap2, Ptprt, Bpifa3, Mast4, Gfi1b, Gpr45, Iho1, Atpsckmt, Alg2, Edem1, Med4, Traf5, Rgs19, Itga11, Haus4, Abcc2, Hs3st1, Itgae, Insig1, Ctsw, Acsm5, C5ORF45, Kank3, Noc3l,
Kremen2, Cimap1a, Gsr, Ttc27, Frs3, Ttc34, Sema3c, Arid1b, Hoxb13, Frrs1, Edil3, Myot, Ccdc34, Hdhd3, Ovca2, Zfp503, Dcn, Tcfl5, Gbx2, Sprr1a, Scrib, Fam170a, Bmpr1b, Cndp1, Rph3al,
Gabrp, Tshz2, Sack1e, Bach2, Clybl, Cckar, Lhx4, Awat1, Cenpk, H3c8, Ppp1r7, Dnajc3, Eif3f, Lig1, Lrrc15, Slc25a31, Pnpla7, Acsl1, Pigw, Utp6, Rtkn2, Foxi1, Sfrp1, Pear1, Gp2,
Thumpd2, Rbm3, Snx8, Cass4, Fgf15, Wnt2b, Taf1d, Mlxipl, Ncoa4, Ndufaf2, Gnat1, Armc10, Aurkb, Cenpp, Adm, F7, Ptpmt1, Gcnt3, Jkamp, Ttll9, Lrriq4, Etaa1, Casp8ap2, Acot8, Eif4enif1,
C3ORF52, Rem1, Spata22, Lhx5, Polr2b, Vrtn, Aqr, Cd5, Mtap, Cnih3, Sspo, Efhd1, Aurka, Sinhcaf, Cct8, Il12rb1, Ankrd55, Abtb2, Dennd2c, Cstb, Cd300lg, Ptprcap, Top2a, Tmod3, Ccdc61,
Pcbp3

Down-regulated or lower (300):
Acot9, Aebp2, Agbl5, Agrp, AKR1C4, Amz2, Ankrd26, Ankrd27, Arhgap9, Arhgdib, Armc9, Armcx1, Armcx6, Arpc2, Asgr2, Asrgl1, Atat1, Atf7ip, Atp4b, B2m, B3gat2, B9d2, Bbs9, Bcap29, Bcl2l14,
Bicdl2, Blk, Bmp15, Bri3bp, Brox, C11ORF54, C14ORF79, C19ORF70, C21ORF2, C9ORF152, C9ORF78, Ca5a, Cabp5, Calr, Card6, Carf, Cars1, Ccdc116, CCDC169-SOHLH2, Ccdc51, Ccdc60, Ccdc73, Ccdc9, Cd300e, Cdcp2,
Cdk5r2, Cenpe, Cenpw, CES3, Chl1, Chrdl1, Chrne, Chtf8, Cirbp, Cmklr1, Cntrob, Copb1, Cpox, Cpt1b, Creb3l2, Creb3l4, Cspg4, Csrp2, Ctdspl2, Ctps2, Ctsa, Cwc27, CYP2C8, Cysltr2, Dcaf12,
Dchs1, Dctn5, Def8, Derl1, Dhx8, Dnai4, Dnajb8, Dock6, Dph3, DUSP13, Ednrb, Efhc1, Ehhadh, Eif3m, Elk4, Ell, Emilin1, Enpp1, Errfi1, Etv1, Etv4, Exoc3, Exph5, Ext2, FAHD2B,
Fam133b, Fam161b, Fam167b, Fam20a, Fam81a, Fbxo21, Fbxo4, Fcho1, Fgfr4, Fkbp11, Fndc8, Fzd7, Gapvd1, Gatd1, Gdap1l1, Gfra2, Gga1, Gimap6, Gja4, Gnai2, Gpr34, Gpx8, Grik2, Grk4, Gtf2a1l,
Gxylt1, Hacl1, Hal, Hnrnpu, Hsd17b12, Hsd17b4, Hspe1, Hvcn1, Ifrd2, Igfbp4, Kbtbd4, Kcnip3, Kcnk16, Kcnk4, Kctd11, Kctd13, KIAA1324, Kif3b, Ky, Large2, Lbh, Lcn8, Ldb2, Lin28a, Lrguk,
Lrrc2, Lyl1, Maff, Map3k13, Matr3, Mboat2, Mccc2, Med13l, Med30, Megf6, Mettl25b, Mfap3, Mif4gd, Miip, Mllt1, Mmp12, Mmp28, Mnd1, Mnt, Mpl, Mrc1, Mrpl14, Mrps16, Mta2, Mthfs,
Myo3a, Myom1, Naa35, Narf, Ndufa5, Niban2, Nono, Nop14, Nt5dc2, Nusap1, Olfml3, Ooep, Osbpl2, Oxgr1, Pabir1, Papss2, Pcbp4, Pcdhga5, Pdhb, Pdzd8, Pf4, Pgls, Pigs, Pigyl, Plagl1,
Plekhb1, Pogk, Pola2, Ppif, Pramel13, Prrt4, Prss58, Psmc3ip, Psors1c2, Pten, Ptpn13, Ptprz1, Rab17, Rac1, Rassf10, Rbm12, Rbm8a, Rgs13, Rhot2, Rictor, Rnasek, Rnf135, Rnf145, Rpe, Rpl22,
Rrh, Rrp7a, Rrs1, Rsl24d1, Samd14, Sash3, Sdc3, Sec13, Senp6, Septin12, Serpinf2, Sesn2, Setd3, Sh2d5, Siglecl1, Sike1, Slc26a11, Slc35e4, Slc35f4, Slc38a11, Slc46a3, Slc7a11, Smad9, Spon1, Srrt,
Sspn, Tacc3, Taf4, Taf8, Tagap, Tbc1d10a, Tbpl2, Tdrkh, Tecrl, Tfeb, Tgm1, Thbs1, Tia1, Tmbim6, Tmem134, Tmem150a, Tmem167b, Tmem17, Tmem222, Tmem47, Tmie, Toe1, Tpk1, Tprg1l, Trim17,
Trim6, Trit1, Trp53i11, Tsnaxip1, Ttc23l, Tubgcp2, Txnl4a, U2af2, Uaca, Ubl7, Ubtd1, Unc13b, Utp23, Vav3, Whr1, Wipi1, Xrcc1, Zbtb8a, Zc3h10, Zc3h12d, Zcchc9, Zfp407, Zfp426, Zfp692, Zkscan14
